GO term: protein localization to perinuclear region of cytoplasm
Species: Mus musculus
Database: Gene Ontology annotations
Description: A process in which a protein is transported to, or maintained in, a location within the perinuclear region of the cytoplasm.
Identifier: GO:1905719
Synonyms: protein localisation in perinuclear region of cytoplasm; protein localisation to perinuclear region of cytoplasm; protein localization in perinuclear region of cytoplasm; protein localization to perinuclear cytoplasm
Parent terms: is a intracellular protein localization
Aspect: biological process
Evidence codes: IEA electronic annotation; ISO sequence orthology; ISS sequence or structural similarity

Genes annotated directly (5):
- Fhip1a (FHF complex subunit HOOK interacting protein 1A): involved in, IEA; ISO
- Fhip1b (FHF complex subunit HOOK interacting protein 1B): involved in, ISS; ISO
- Rnf26 (ring finger protein 26): involved in, ISS; ISO
- Rnf26rt (ring finger protein 26, retrotransposed): involved in, ISO
- Septin14 (septin 14): involved in, ISS; ISO

Genes annotated directly: involved in, ISS; IEA; ISO (5):
Aktip Hook1 Hook2 Hook3 Sqstm1
